Organism: Homo sapiens
Source: Harmonizome dataset GO Cellular Component Annotations 2023
Set type: cellular component
Association: gene-cellular component associations from curated gene annotations
Measurement: association by literature curation

Genes (7):
- CCSAP (centriole, cilia and spindle associated protein)
- FAM161A (FAM161 centrosomal protein A)
- KIF18A (kinesin family member 18A)
- KIF18B (kinesin family member 18B)
- MAP9 (microtubule associated protein 9)
- NUMA1 (nuclear mitotic apparatus protein 1)
- PAFAH1B1 (platelet activating factor acetylhydrolase 1b regulatory subunit 1)

Gene set: astral microtubule
Any of the spindle microtubules that radiate in all directions from the spindle poles and are thought to contribute to the forces that separate the poles and position them in relation to the rest of the cell. (Gene Ontology, GO_0000235)
Link: http://amigo.geneontology.org/amigo/term/GO:0000235
